PFOCR Pathway Figure Associations 2024
Organism: Homo sapiens
Source: Harmonizome
Sets of genes/proteins extracted from pathway figures in research publications using optical character recognition, updated for 2024

## PMC10610144__F7
SBP effects on BMP2-Smad1/5/9-Runx2 signaling pathway (Pathway Figure Optical Character Recognition, )
Genes: BMP2, RUNX2, SMAD1, SMAD5, SMAD9, SPARC

## PMC1817784__F2
Activation of AMP-activated protein kinase in the liver: a new strategy for the management of metabolic hepatic disorders (Pathway Figure Optical Character Recognition, )
Genes: EEF2K, MTOR, RHEB, TSC1, TSC2

## PMC2665046__F3
Multivalency-Assisted Control of Intracellular Signaling Pathways: Application for Ubiquitin-Dependent N-End Rule Pathway (Pathway Figure Optical Character Recognition, )
Genes: ATE1, NTAN1

## PMC2885902__F2
Mitochondrial biochemical pathways that are involved in KATP-independent GSIS (Pathway Figure Optical Character Recognition, )
Genes: CIC, FAS, ME1, PC

## PMC11032202__F6
Intratumoural heterogeneity informs intertumoural heterogeneity (Pathway Figure Optical Character Recognition, )
Genes: HIF1A, NLGN3, VHL

## PMC11003951__F8
Inflammatory Factor IL1A Induces Aberrant Astrocyte Proliferation in Spinal Cord Injury Through the Grin2c/Ca2+/CaMK2b Pathway (Pathway Figure Optical Character Recognition, )
Genes: CAMK2B, GRIN2C, IL1A

## PMC10571577__F3
Acquired mechanisms of resistance to MET-Is (Pathway Figure Optical Character Recognition, )
Genes: BRAF, EGF, EGFR, KRAS, NRG1

## PMC2151969__F4
Genes up-regulated and down-regulated by FGF-2 in IGF-I signaling pathway (Pathway Figure Optical Character Recognition, )
Genes: ALK, ICE1, IGF1, IGF1R, PAX2

## PMC1297264__F3
Interaction of the Wnt, BMP, and sclerostin pathways (Pathway Figure Optical Character Recognition, )
Genes: BMP2, CTNNB1, LRP5

## PMC10453169__F2
Schematic model of the canonical HH signaling pathway (Pathway Figure Optical Character Recognition, )
Genes: DHH, IHH, SHH, SMO, SUFU

## PMC10770335__F3
Regulation mechanisms of KCC2 in mature neurons (Pathway Figure Optical Character Recognition, )
Genes: BDNF, OSR1, PLCG1, SMAD2

## PMC2670105__F1
IMP impedes Ras mitogenic signaling by limiting KSR1 complexes (Pathway Figure Optical Character Recognition, )
Genes: BRAF, EGF, KSR1

## PMC2983087__F2
Mechanisms of double-strand break repair in somatic mammalian cells (Pathway Figure Optical Character Recognition, )
Genes: BARD1, BRCA1, BRCA2, PALB2, RAD51

## PMC164216__F5
TLR signaling pathways (Pathway Figure Optical Character Recognition, )
Genes: LTA, MYD88, TAB1, TLR2, TLR4, TRAF6

## PMC10987773__F3
Hepatic glucose metabolic pathway during pregnancy (Pathway Figure Optical Character Recognition, )
Genes: AKT2, ANGPTL4, INSR, IRS1, SLC2A2, SLC2A4

## PMC11186359__F8
Schematic diagram showing how PM increases AREG-dependent glutamine metabolism and lung cancer proliferation (Pathway Figure Optical Character Recognition, )
Genes: AREG, EGFR, MTOR, SLC1A5

## PMC10871146__F1
Hydrogen maintains an anaerobic environment in the intestine and reduces oxidative damage via selective antioxidant effects (Pathway Figure Optical Character Recognition, )
Genes: ATF4, EIF2A, MPO, XBP1

## PMC2696288__F7
Protein Acetylation Microarray Reveals NuA4 Controls Key Metabolic Target Regulating Gluconeogenesis (Pathway Figure Optical Character Recognition, )
Genes: PC, PCK1, SIRT1

## PMC2966904__F7
Proposed scheme of the signaling pathway by TfR2 and HFE (Pathway Figure Optical Character Recognition, )
Genes: FURIN, HAMP, HFE, HJV, TF

## PMC11011983__F1
Alterations in Proteostasis Mechanisms in Niemann–Pick Type C Disease (Pathway Figure Optical Character Recognition, )
Genes: ATL2, GABARAP, NPC1

## PMC3121899__F3
Cartoons of PAR-1-dependent signaling by APC and thrombin in endothelial cells when EPCR is either free or occupied by protein C (Pathway Figure Optical Character Recognition, )
Genes: CAV1, PC, RAC1, RHOA

## PMC1782267__F2
TGF-TAK1 pathway (Pathway Figure Optical Character Recognition, )
Genes: ATF2, SMAD2, SMAD3, SMAD4

## PMC10474743__F4
Advances in immunotherapy for triple-negative breast cancer (Pathway Figure Optical Character Recognition, )
Genes: CGAS, CTLA4, MUC1

## PMC2386416__F1
Illustrations of the 5 Alpha-reductase action and the pathway of androgen action on target gene expression (Pathway Figure Optical Character Recognition, )
Genes: AR, EGF, IGF1, TGFA

## PMC10038327__F3
Mitochondria as disease-relevant organelles in rheumatoid arthritis (Pathway Figure Optical Character Recognition, )
Genes: IL18, IL1B, SLC5A12, TNF

## PMC2516940__F2
Sepsis and insights from clinical trials (Pathway Figure Optical Character Recognition, )
Genes: IRF3, MAL, MYD88, TLR4

## PMC10474083__F1
Detailed kinetic model of glycolysis in Plasmodium falciparum-infected red blood cells for antimalarial drug target identification (Pathway Figure Optical Character Recognition, )
Genes: EN1, EN2, G6PD

## PMC3073545__F2
Endocannabinoids in Liver Disease (Pathway Figure Optical Character Recognition, )
Genes: FAS, LPL, TG

## PMC10814963__F2
Common mechanisms of melanoma progression and treatment resistance (Pathway Figure Optical Character Recognition, )
Genes: BRAF, EGFR, NRAS

## PMC2855642__F2
Glycosylation of Alpha-dystroglycan (Pathway Figure Optical Character Recognition, )
Genes: FKRP, GALT, POMGNT1, POMT1, POMT2

